Organism: Homo sapiens
Source: GenCC gene-disease validity submissions

Genes (1):
- SCYL2 (SCY1 like pseudokinase 2): moderate (autosomal recessive, Ambry Genetics); strong (autosomal recessive, Labcorp Genetics (formerly Invitae)) PMID:26203146 PMID:29437892; moderate (autosomal recessive, PanelApp Australia) PMID:26203146 PMID:31960134

Disease: arthrogryposis multiplex congenita 4, neurogenic, with agenesis of the corpus callosum
Identifier: MONDO:0032903
